Organism: Danio rerio
Source: FishEnrichr library GO Biological Process GeneRIF Predicted zscore
Set type: genes predicted for the term from their co-expression with genes already linked to it

Genes (82):
abrab, adgra2, adgrg6, and2, apln, barx1, boc, cavin1b, cbfb, cdon, crabp2a, crb3a, csrp1a, dlx1a, dlx2a, dlx3b, dlx5a, dusp6, ednraa, enpp2, ext2, fbln1, fbn3, fgfr2, fgfrl1b,
flna, foxc1b, gdf6a, gfi1b, gli2a, grem2b, hapln1a, hes1, hey1, hmcn2, id3, ilk, itga8, itgb1a, jag1b, kdm2aa, kdm6bb, klf2a, klf6a, kremen1, ldb2a, lrp5, macf1a, meis1b, mmp11a,
mmp14a, mmp14b, msna, musk, myb, myh11a, myod1, nr2f1b, pax3a, pax9, pcdh18b, pdgfra, pdgfrb, quob, rpl3, rpl5a, s1pr2, septin9b, sfrp2, six1b, sox9a, spns2, spry4, srgap2, tbx2b,
tfap2c, tgfb1a, twist3, vap, vegfc, yap1, znf385c

Gene set: cell fate specification (GO:0001708)
